Phenotype: Hepatopulmonary fusion
Species: Homo sapiens
Database: Human Phenotype Ontology gene annotations
Description: Fusion of the liver with the lung.
Identifier: HP:0410259
Synonyms: Hepatic pulmonary fusion
Parent terms: is a Abnormal liver morphology

Genes with this phenotype in their diseases (1):
- MYRF (myelin regulatory factor): cardiac-urogenital syndrome (OMIM:618280, 1/2)
